# scap

Organism: Homo sapiens
Source: Harmonizome dataset GeneRIF Biological Term Annotations
Set type: biological term
Association: gene-biological term associations from literature-supported statements describing functions of genes
Measurement: association by literature curation

SREBF chaperone. This gene encodes a protein with a sterol sensing domain (SSD) and seven WD domains. In the presence of cholesterol, this protein binds to sterol regulatory element binding proteins (SREBPs) and mediates their transport from the ER to the Golgi. The SREBPs are then proteolytically cleaved and regulate sterol biosynthesis. [provided by RefSeq, Jul 2008] (NCBI Entrez Gene Database, 22937)

Genes (7):
SCAP EREG SREBF1 INSIG1 SREBF2 KRAS RNF139
